myosin II head/neck binding
Macaca mulatta, Gene Ontology annotations

Binding to the head/neck region of a myosin II heavy chain.

Identifier: GO:0032034
Parent terms: is a myosin head/neck binding; is a myosin II heavy chain binding
Aspect: molecular function
Evidence codes: IBA biological aspect of ancestor

Genes annotated directly (1):
- LIMCH1 (LIM and calponin homology domains 1): enables, IBA
